# cholangitis

Organism: Homo sapiens
Source: Harmonizome dataset DISEASES Text-mining Gene-Disease Association Evidence Scores
Set type: disease
Association: gene-disease associations from automated text-mining of biomedical literature
Measurement: association by text-mining

A bile duct disease that is an inflammation of the bile duct. (Human Disease Ontology, DOID_9446)

Genes (392):
ALPG, ALPP, ALPL, CCK, ABCB4, GGT1, GOT1, GOT2, NISCH, SEPSECS, ALB, ELOVL6, GGT2P, CRP, F2, HLA-C, GPBAR1, LTF, CD79A, CD4, SP100, TNF, MADCAM1, KRT19, TP53,
GUSB, CLDN1, CCL25, CFTR, MPO, KRT7, PRTN3, CD40LG, ABCB11, TDH, SPATA20, RNASE2CP, IL6, BPI, NR1H4, CTSG, HES1, CA2, PCNA, PTPRE, SMUG1, IL21R, RIMBP2, MICA, ABCC4,
PKHD1, SST, PER2, MUC6, TNFRSF21, HLA-DRB1, MUC5B, KRAS, DAGLB, HLA-A, FOXP3, MST1, LYZ, NR1I2, CLDN7, SLC10A1, PER1, ENAM, KHDRBS3, MUC2, HSF4, NRAS, TGFBR2, ICAM1, HRAS,
FGD5, S100A9, KRT20, KIF12, PDZD2, OR4F29, ASGR2, IL10, CDKN2A, ATP8B1, NDUFS4, NDUFS3, ASGR1, ENO1, INHBC, TLR4, EBAG9, DLAT, GAST, CAT, DMBT1, IRAK1BP1, CP, UTP4, SLCO1C1,
HP, NCAM1, CDX2, HPR, AFP, CD101, F3, FUT2, CCR5, PTGIS, PTGIR, IL2, DLG5, IL1B, CD68, ZNF135, SIM2, SLC4A2, ARL6IP5, CUTA, GRAP, DUSP8, F12, INS, ACAP3,
PTGS2, EFS, NOD2, IL2RA, FBL, HLA-DRB3, ABO, HPCA, HLA-E, PNPLA3, BAAT, OGDH, TJP2, CTLA4, TNFRSF1B, GEN1, JAG1, ELF3, GPC6, B3GAT1, TJP1, PDHX, HLA-DRB4, ITGA2, FHL1,
CIC, GPR35, SLC67A1, LRRC32, MMP3, NASP, FCGBP, CCN2, CARD10, PPT1, FBLL1, SLC22A4, LOXL2, PCTP, EVL, SLC22A5, STX3, MICB, SP140, CYP7A1, PLA2G1B, OLFML3, TGFB1, OPTN, SLCO1A2,
KMT2A, DPF2, CD40, ARHGEF16, FBXO8, NOX3, HHAT, PER3, CD34, STAT3, MUC4, CXCR6, PPARG, CD93, PIGA, PIDD1, SBDS, IL12B, CTDSP2, SLC4A4, ADAD1, ID4, MAN1A1, PRAMEF12, TREM1,
FASLG, GCG, CCL2, DAPK1, THAP3, COL4A1, TFF2, F8, NR1I3, ACP3, CLTC, SNN, ITGAM, CD19, FN1, STPG1, CD1D, TCF4, LIG3, OCLN, IL23A, LBP, FLNA, HLA-B, PGF,
NT5E, CXCL10, HLA-DRB5, CHGA, MLN, MUC1, NUDT1, ZMIZ1, RDX, IDH3G, KIR2DL3, SULT2A1, KRT81, SLCO4A1, MSR1, MMP15, SLC25A20, TRIM37, CXCL16, NOVA2, CHRM3, LEP, PRDM2, BANF1, PDX1,
F10, UGT1A10, UGT1A8, UGT1A5, GRHL1, UGT1A4, UGT1A7, UGT1A9, TARP, RBMS1, IL21, COL3A1, NAA50, SH2D1A, PKD1P6, ARHGEF12, CYB5A, KITLG, BSG, TAP1, CLEC3A, UGT1A6, CLEC2B, ABCC3, CLEC10A,
PKD1, TGFBI, IDH3A, TECR, COL2A1, SLC2A1, UGT1A1, CCL20, ERP29, PSCA, SPARC, IDH3B, MSI1, MLANA, STK10, NFIC, NFIX, MDK, MMP12, ACTB, HTATIP2, MMP23B, LY96, ADAM17, RHCE,
SERPINB1, MLH1, ACTG1, PDPN, KNG1, PDGFRB, COL1A1, THRSP, SNRNP40, RELT, GLB1, NOTCH1, VPS33B, CD86, ESPN, FUT4, PDXP, ATG16L1, BLTP1, TLR2, NKX2-3, NTHL1, EYA4, FOXM1, AURKAIP1,
LARS1, MUC3A, TGFB2, PSMA2, NEIL1, TNFAIP6, MMEL1, SCN5A, CRAT, SLC51A, MCOLN1, COL1A2, ENPP2, MTX1, CTSC, ANXA3, EPHA7, NTS, DYNC1H1, HOXB4, SHF, GNPTAB, TFF3, CGA, PIK3C2A,
CDH1, SLCO1B1, LGALS3, MYD88, GDF9, PTPN22, RUNX3, ARHGEF7, HMGA2, RHD, ARG1, PDZK1, PEG10, SPP1, SPART, DLD, CDKN1A, SPINK1, ERAS, TSG101, HLA-DQA1, TPRG1L, PCNT, MLC1, TOB1,
S100A8, SLCO2B1, ACTA2, NEU2, ACTA1, VIP, CBS, RPL5, MAP9, S100A10, WNT2B, LTBP3, TNFRSF6B, CDC6, ACOT13, AIRE, GLRX
